Organism: Homo sapiens
Source: ChEA3 tissue library, heart
Content: genes co-expressed with the factor in samples of this tissue

Co-expressed genes (300):
AKT1S1, TESK1, GPR137, RELA, PRR14, TOLLIP, SDF4, FAM89B, PEF1, GIPC1, TMEM115, DDA1, SSH3, PRAF2, MLLT1, ZDHHC8, CSNK1D, CHPF, EHD1, NAA10, AGAP3, GRINA, GNB2, ABHD8, ATP6V0B,
B3GAT3, LRFN3, TPRA1, TADA3, RHOG, ZNF319, CCM2, RFNG, C11orf68, SIRT6, NFKBIL1, ZNF580, ATP6V0C, MANBAL, RING1, ZNF579, BRI3, INTS15, CYB5R3, STX5, ZNHIT1, TMEM214, CD99, TPD52L2, SLC38A10,
FDX2, SGSH, ATP6AP1, ARHGDIA, TMEM208, WDR83OS, SZRD1, RHOC, MYPOP, MED15, B4GALT3, CANT1, IFI27L2, MAP2K7, GPX1, SUPT5H, SLC66A1, RNF187, RXRB, TMEM150A, RAB24, RBCK1, TBC1D13, SCAMP2, LAMTOR1,
CD320, BRK1, PIP5K1C, REXO1, LY6E, CDIPT, EFEMP2, LMAN2, CDC34, TAX1BP3, USP20, MGAT4B, MOSPD3, KDELR1, CHMP1A, FAM234A, ENTREP3, GSK3A, LMF2, FAM50A, RABAC1, UBAC2, TMEM184B, RHBDD2, TMEM240,
RARA, SNX17, VPS4A, GUK1, SIRT7, ZNF213, RRAGA, MROH6, AGPAT1, YKT6, NRSN2, MRPL43, SCAF1, TRAPPC3, PHETA1, COASY, MED10, CIDECP1, AP2S1, AP2A2, ZFYVE19, RIC8A, DDX49, MAP2K2, SPATA2,
MED25, SLC35C1, CDC42EP1, PSMB5, SYVN1, ZFPL1, TSSC4, STX10, RER1, SSU72, RTL8C, PIGS, ACTR1A, MLXIP, ABCD1, BCAP31, JOSD2, CIC, MED26, CLPTM1, ARPC4, TSPAN17, TBC1D10B, CARD9, LSM10,
FIZ1, CLPP, SWI5, SUFU, GIT1, TST, MTCH1, COMMD5, LIME1, IQSEC2, PPDPF, POLR2L, GNA11, ZNF668, ZFTRAF1, PIK3R2, GLI4, ARFIP2, VPS26B, EGLN2, YIPF1, BCAR1, TMEM222, RETREG2, METTL26,
REXO4, TMEM250, CD99L2, GFUS, SPHK2, ARL8A, BSDC1, MARVELD1, RAB5C, B4GALT7, IFI27L1, NPDC1, AUP1, PALM, SAC3D1, MBD3, CMTM3, CDC37, TICAM1, VKORC1, DCTN3, FLYWCH2, JTB, ZFAND2B, RPS6KA4,
MAPK3, NCDN, LRRC41, MRPL49, LZTR1, TPRN, TMED9, PTTG1IP, NADK, NCKAP5L, IDUA, MIER2, PBXIP1, CDC42EP5, DGCR6L, SCAMP4, CD151, SLC61A1, NUMBL, PHLDA3, AAR2, DRAP1, UBTD1, RTL8A, B4GALT2,
PGAP6, OXLD1, RBM42, CDK5, PIP4P1, SLC35H1, PACS1, ZC3H3, FAM3A, PLOD3, RABGGTA, IFITM3, SIGMAR1, ZNF408, MAPK12, CLSTN1, GPR108, PSMD13, CLCN7, RPS19BP1, PTPN23, YIF1A, CUTA, PPP6R1, DPM2,
ZER1, BTBD6, SPRN, SLC35A4, GPAA1, ATF4, MYDGF, TUSC2, CHID1, ATP6V1G1, GPC1, CAPNS1, HRAS, SSBP4, PGLS, GJC2, SLC75A1, NAGK, MED29, GALNS, HSBP1L1, SARAF, PPARD, SMPD2, CLDN15,
CTSA, SYDE1, DRG2, ZNF524, SF3B5, ABCA2, GNPTG, UBL7, PLXNB2, ATN1, IKBKG, TATDN2, AP5Z1, CEP170B, SELENOO, ABHD12, GMPPA, HSD17B1, SH3GLB2, ADAMTS10, ABHD14A, MPG, MEPCE, LDOC1, SETD1A

Transcription factor: ZNF703 (zinc finger protein 703)
